# cerebellar ataxia type 47

Organism: Homo sapiens
Source: Alliance of Genome Resources disease annotations
Evidence codes: IAGP association of genotype and phenotype

An autosomal dominant cerebellar ataxia characterized by adult onset of slowly progressive cerebellar ataxia or in some cases earlier onset of ataxia accompanied by delayed motor development and short stature that has material basis in heterozygous mutation in the PUM1 gene on chromosome 1p35.2.

Associated genes (1):
- PUM1 (pumilio RNA binding family member 1): implicated, IAGP

Identifier: DOID:0111743
Synonyms: PUM1-associated developmental disability-ataxia-seizure syndrome; SCA47; spinocerebellar ataxia 47; spinocerebellar ataxia type 47
Parent terms: is a autosomal dominant intellectual developmental disorder; is a autosomal dominant cerebellar ataxia
